Organism: Homo sapiens
Source: miEAA, miRPathDB GO Molecular function mature

microRNAs (8):
- hsa-miR-6746-3p
- hsa-miR-193b-3p
- hsa-miR-3173-3p
- hsa-miR-1296-5p
- hsa-miR-615-3p
- hsa-miR-215-5p
- hsa-miR-192-5p
- hsa-miR-6891-5p

microRNA set: DNA-dependent ATPase activity
